Organism: Homo sapiens
Source: miEAA, NPInter mature

microRNAs (26):
- hsa-miR-216b-5p
- hsa-miR-760
- hsa-miR-3065-3p
- hsa-miR-877-3p
- hsa-miR-1269a
- hsa-miR-4282
- hsa-miR-1284
- hsa-miR-744-3p
- hsa-miR-421
- hsa-miR-4307
- hsa-miR-1236-3p
- hsa-miR-514b-3p
- hsa-miR-106a-3p
- hsa-miR-185-3p
- hsa-miR-498-5p
- hsa-miR-641
- hsa-miR-378c
- hsa-miR-615-3p
- hsa-miR-143-3p
- hsa-miR-378a-3p
- hsa-miR-422a
- hsa-miR-606
- hsa-miR-3125
- hsa-miR-4306
- hsa-miR-367-3p
- hsa-miR-4270

microRNA set: WSB2
